gamma-glutamylcyclotransferase activity
Mus musculus, Gene Ontology annotations

Catalysis of the reaction: (5-L-glutamyl)-L-amino acid = 5-oxoproline + L-amino acid.

Identifier: GO:0003839
Synonyms: (5-L-glutamyl)-L-amino-acid 5-glutamyltransferase (cyclizing); gamma-glutamyl-amino acid cyclotransferase activity; gamma-L-glutamylcyclotransferase activity; L-glutamic cyclase activity
Parent terms: is a amidine-lyase activity
Aspect: molecular function
Evidence codes: IBA biological aspect of ancestor; IEA electronic annotation; ISO sequence orthology; ISS sequence or structural similarity

Genes annotated directly (1):
- Ggct (gamma-glutamyl cyclotransferase): enables, IEA; ISS; IBA; ISO
